# GBD domain binding (GO:0032427)

Organism: Mus musculus
Source: miEAA, GO Annotations indirect mature

microRNAs (9):
- mmu-miR-124-3p
- mmu-miR-133a-3p
- mmu-miR-1a-3p
- mmu-miR-26a-5p
- mmu-miR-301b-3p
- mmu-miR-330-5p
- mmu-miR-340-5p
- mmu-miR-758-3p
- mmu-miR-7b-5p
